Organism: Homo sapiens
Source: Gene Ontology annotations
Aspect: biological process
Evidence codes: IEA electronic annotation

Genes annotated directly (1):
- ZIC3 (Zic family zinc finger 3): involved in, IEA

Further genes annotated to more specific terms (2):
SMAD2 FOXC1

GO term: paraxial mesoderm development
The process whose specific outcome is the progression of the paraxial mesoderm over time, from its formation to the mature structure. The paraxial mesoderm is the mesoderm located bilaterally adjacent to the notochord and neural tube.
Identifier: GO:0048339
Parent terms: is a mesoderm development; is a mesenchyme development
Child terms with annotated genes: paraxial mesoderm morphogenesis (2)
